muscle hypertrophy
Homo sapiens, miEAA, miRPathDB GO Biological process mature

microRNAs (36):
hsa-miR-301b-3p hsa-miR-193b-3p hsa-miR-3666 hsa-miR-135a-5p hsa-miR-5701 hsa-miR-221-3p hsa-miR-144-5p hsa-miR-199a-5p hsa-miR-892b hsa-let-7c-5p hsa-miR-223-3p hsa-miR-22-3p hsa-miR-196b-5p hsa-miR-31-5p hsa-miR-130b-3p hsa-miR-34c-5p hsa-miR-454-3p hsa-miR-203a-3p hsa-miR-1-3p hsa-miR-301a-3p hsa-miR-19a-3p hsa-miR-140-5p hsa-miR-30c-5p hsa-miR-574-3p hsa-miR-142-3p
hsa-miR-182-5p hsa-miR-625-3p hsa-miR-200b-3p hsa-miR-144-3p hsa-miR-126-3p hsa-miR-4295 hsa-miR-21-5p hsa-miR-130a-3p hsa-miR-9-5p hsa-miR-145-5p hsa-miR-200c-3p
